Organism: Caenorhabditis elegans
Source: Gene Ontology annotations
Aspect: biological process
Further genes annotated only to more specific terms: 1145
Evidence codes: IEA electronic annotation

Genes annotated directly (2):
- gla-3 (C3H1-type domain-containing protein): involved in, IEA
- pie-1 (Pharynx and intestine in excess protein 1): involved in, IEA

GO term: regulation of RNA metabolic process
Any process that modulates the frequency, rate or extent of the chemical reactions and pathways involving RNA.
Identifier: GO:0051252
Synonyms: regulation of RNA metabolism
Parent terms: is a regulation of nucleobase-containing compound metabolic process; is a regulation of macromolecule metabolic process
Regulates: regulates RNA metabolic process
Child terms with annotated genes: regulation of RNA stability (70); negative regulation of RNA metabolic process (186); positive regulation of RNA metabolic process (396); regulation of mRNA metabolic process (121); regulation of rRNA processing (2); regulation of miRNA metabolic process (5); regulation of RNA biosynthetic process (1042)
